# malignant hyperthermia

Organism: Danio rerio
Source: Alliance of Genome Resources disease annotations
Evidence codes: IEA electronic annotation

A muscle tissue disease that is characterized by a drastic and uncontrolled increase in skeletal muscle oxidative metabolism, which overwhelms the body's capacity to supply oxygen, remove carbon dioxide, and regulate body temperature and that has material basis in heterozygous mutation in the ryanodine receptor gene (RYR1) on chromosome 19q13. Manifestations of malignant hyperthermia (MH) are precipitated by certain volatile anesthetics (i.e., halothane, isoflurane, sevoflurane, desflurane, enflurane), either alone or in conjunction with a depolarizing muscle relaxant (specifically, succinylcholine).

Associated genes (9):
- cacna1sa (calcium voltage-gated channel subunit alpha1 Sa): implicated via orthology, IEA based on CACNA1S (Hsa)
- cacna1sb (calcium voltage-gated channel subunit alpha1 Sb): implicated via orthology, IEA based on CACNA1S (Hsa)
- cacng1a (calcium voltage-gated channel auxiliary subunit gamma 1a): implicated via orthology, IEA based on CACNG1 (Hsa)
- cacng1b (calcium voltage-gated channel auxiliary subunit gamma 1b): implicated via orthology, IEA based on CACNG1 (Hsa)
- ryr1a (ryanodine receptor 1a (skeletal)): implicated via orthology, IEA based on Ryr1 (Mmu), unc-68 (Cel); IEA based on RYR1 (Hsa)
- ryr1b (ryanodine receptor 1b (skeletal)): implicated via orthology, IEA based on RYR1 (Hsa); IEA based on Ryr1 (Mmu), unc-68 (Cel)
- ryr2a (ryanodine receptor 2a (cardiac)): implicated via orthology, IEA based on unc-68 (Cel)
- ryr2b (ryanodine receptor 2b (cardiac)): implicated via orthology, IEA based on unc-68 (Cel)
- ryr3 (ryanodine receptor 3): implicated via orthology, IEA based on unc-68 (Cel)

Further genes annotated to more specific terms (4):
chrng, myhz1.2, stac3, tpm2

Identifier: DOID:8545
Synonyms: anesthesia hyperthermia; anesthesia related hyperthermia; anesthesia related hyperthermias; malignant hyperpyrexia; malignant hyperpyrexia due to anesthesia; malignant hyperpyrexias
Parent terms: is a autosomal dominant disease; is a muscle tissue disease; is a Postoperative Complications; is a Hyperthermia; is a Intraoperative Complications
Child terms with annotated genes: congenital myopathy 13 (1); contractures, pterygia, and spondylocarpotarsal fusion syndrome (3); King Denborough syndrome (2)
